Organism: Bos taurus
Source: Gene Ontology annotations
Aspect: biological process
Evidence codes: IEA electronic annotation

Genes annotated directly (1):
- CIDEA (cell death inducing DFFA like effector a): involved in, IEA

GO term: response to stilbenoid
Any process that results in a change in state or activity of a cell or an organism (in terms of movement, secretion, enzyme production, gene expression, etc.) as a result of exposure to a stilbenoid. Stilbenoids are secondary products of heartwood formation in trees that can act as phytoalexins. Stilbenoids are hydroxylated derivatives of stilbene. They belong to the family of phenylpropanoids and share most of their biosynthesis pathway with chalcones.
Identifier: GO:0035634
Parent terms: is a response to chemical
